interphase microtubule organizing center (GO:0031021)
Mus musculus, miEAA, GO Annotations indirect mature

microRNAs (29):
mmu-miR-10a-5p, mmu-miR-10b-5p, mmu-miR-1194, mmu-miR-1195, mmu-miR-1199-5p, mmu-miR-138-5p, mmu-miR-139-5p, mmu-miR-1896, mmu-miR-1912-3p, mmu-miR-24-3p, mmu-miR-290a-5p, mmu-miR-292a-5p, mmu-miR-298-5p, mmu-miR-3082-5p, mmu-miR-3089-5p, mmu-miR-3106-5p, mmu-miR-339-5p, mmu-miR-363-5p, mmu-miR-431-5p, mmu-miR-5119, mmu-miR-5135, mmu-miR-546, mmu-miR-665-3p, mmu-miR-669e-5p, mmu-miR-694,
mmu-miR-706, mmu-miR-709, mmu-miR-7a-5p, mmu-miR-876-5p
